Organism: Homo sapiens
Source: ChEA3, GTEx co-expression library
Content: the 300 genes whose expression follows the factor's most closely across GTEx samples

Co-expressed genes (300):
ZNF667-AS1, DTX3, BBS1, USP11, TCEAL2, ZNF135, MAP6, ZNF540, GPRASP1, BEX4, TMEM8B, ARL3, ZC3H12B, ABI2, ZNF582-DT, BEX3, CELF6, TCEA2, GPRASP2, TSPYL3, THYN1, FBXL2, ICA1L, TUB, DNAL1,
CHIC1, NAT14, BEX2, SLC25A27, MPP2, RTL5, SLC22A17, BRD3OS, CRMP1, ZNF667, ATAT1, LINC00665, MORN4, TERF2IP, DCLK2, GDI1, SLC45A1, SPIN1, P4HTM, SLC30A6, NRSN2, L3MBTL1, ZSCAN1, PNMA1, DOCK3,
NFASC, WDR17, ZBTB4, NT5C3B, MAP1LC3A, ANKS3, RABL2A, EID2B, FAM66C, MAP9, RIC3, GABBR1, ZNF471, MAGEH1, SKP1, RTL8C, KHDC1, MRFAP1, SPRYD3, INTU, RPIA, SGSM2, CETN2, ARHGAP33, IGIP,
CPT1C, BBS5, FAM184A, CDIP1, CBX7, FAM228B, YTHDF2, ZNF177, CDS2, SGSM1, APBB1, REEP2, ATP6V0E2-AS1, WDR55, IFT46, ZNF428, TSPOAP1, ADGRB3, SERGEF, MAGI2, PMM2, SALL2, PNMA8A, RUFY3, VTI1A,
CXXC4, NLGN2, ZNF800, FZD3, TRPC1, GNB5, ZNF248, STMN3, CEP126, NACAD, GPRASP3, DPP3, CLCN6, HDGFL3, CLIP3, PREPL, TMEM25, ZFP28, LRP2BP, VAMP2, TDRP, GNAZ, NBEA, TLCD5, PGGT1B,
ZNF793, DHX8, B4GAT1, CPE, GPR173, TRO, ALG3, CHST10, HNRNPF, NCAM1, DPP6, WFS1, SPPL2A, NALCN, ZNF781, VPS26C, CCDC92, DENND6B, MAPK10, GNAO1, LYPLA1, SLC25A14, TMEM179, LRRC4B, CSRNP3,
SPTY2D1, TMEM9, FAXC, IRAK1, TCEAL6, TMEM240, BEX1, NYAP1, SYNGAP1, MEGF8, CAMTA1, POU6F1, ARMCX2, CCDC30, VPS25, DCAKD, EFTUD2, TSPYL4, APEX2, MAGEF1, ARHGEF9, CD200, SOBP, HABP4, KCTD7,
BEX5, FAM131A, SCN3A, RPRD1A, MED29, PATL1, ZW10, THRA, TCEAL5, PRNP, TUBG2, TMEM130, RAB28, EHMT2, MLX, DZIP3, TCEAL7, ABT1, CBX6, GDAP1, MPPED2, RING1, ATP6V0E2, SRP14, NDFIP1,
ATP9A, TMEM179B, SYT11, PRRT1, ZNF529, ZMYND11, DRC11, EID1, BAIAP2-DT, COA5, YARS2, GRIK5, ELOA, LACTB, B4GALNT4, FXYD6, ZDHHC12, IFT27, ELF1, CCDC106, TTBK1, SERP2, PIANP, EFL1, FAM169A,
GRID1, GABRB3, MYEF2, TUT7, IFT38, SNRPN, FRS3, PTPRA, CHST1, SCAMP2, CSTF1, NALF1, ZNF217, PODXL2, CKB, MELTF-AS1, DZIP1, BCL2L12, NOL4, FAM168A, TTC3, PPP1R9A, PHC1, BMERB1, CELF3,
SERBP1, ADGRL1, ARHGAP44, DMWD, CALM2, DSCAML1, DNAJC27-AS1, ZDHHC15, ERAP1, FBXO44, MARK1, ZBED11, KIF1A, LRRC49, FRRS1L, NORAD, ARF6, KIF3A, GDI2, DUSP8, CASD1, MICU3, AP2B1, USP20, NOP14,
JAKMIP3, SGIP1, UTP15, RRAGB, TMEM102, ZNF483, WAPL, TCEAL3, CHLSN, AMZ2P1, KNDC1, LONRF2, ATN1, TMEM59L, NOL10, BRSK1, AQR, MAGEE1, G3BP1, BACH1, CNOT11, RNFT2, ABHD14A, MOAP1, SMARCD3

Transcription factor: ZSCAN18 (zinc finger and SCAN domain containing 18)
